# 3'-5' RNA helicase activity

Organism: Escherichia coli K-12
Source: Gene Ontology annotations
Aspect: molecular function
Evidence codes: IDA direct assay; IEA electronic annotation

Unwinding of an RNA helix in the 3' to 5' direction, driven by ATP hydrolysis.

Genes annotated directly (3):
- dbpA (ATP-dependent RNA helicase DbpA): enables, IDA PMID:15910005; IEA
- hrpA (ATP-dependent 3'->5' RNA helicase HrpA): enables, IDA PMID:34290142
- rnr (RNase R): enables, IDA PMID:20023028

Identifier: GO:0034458
Synonyms: 3' to 5' RNA helicase activity; ATP-dependent 3' to 5' RNA helicase activity; ATP-dependent 3'-5' RNA helicase activity
Parent terms: is a RNA helicase activity
